Organism: Homo sapiens
Source: Harmonizome dataset HuGE Navigator Gene-Phenotype Associations
Set type: phenotype
Association: gene-phenotype associations by automated GWAS curation
Measurement: genetic association by text-mining

Genes (747):
IFIH1, IL37, CUL1, C6orf47, REL-DT, ASPN, ABLIM1, XRCC1, TAX1BP1, SPAG16, ADORA3, NOS3, ITPA, RASGRP1, LDLR, PTPRC, MTNR1B, SHMT1, ABHD16A, HFE, PTPN22, TNFRSF11A, SOD2, PRKCH, CXCL12,
NFATC2, TAP2, KLRC1, IL2RA, TBX1, CEP72, NKX2-5, GC, MYO9B, LCP2, VILL, CCR5, IL17A, DHFR, CDC37, CD19, EIF4H, RAG1, HTR2A, CCND3, FTH1, HLA-DQA1, CASP7, C1QBP, IL1RN,
HLA-DRB3, ARID5B, KIR3DP1, COTL1, TNFAIP1, APOE, GHSR, C1QC, C5, AARD, IL10RB, TLR3, EPB41, TNFSF11, TPMT, IL2, IKBKE, TXNDC5, UGT1A1, TNXB, ABCC1, CCL2, ANK1, C9orf72, NAT2,
CSNK2B, MIF, SPRED2, NFATC4, PSMB9, FLG, TNFRSF14, ANXA3, KREMEN1, ORAI1, MAP2K3, GHRL, CD8B, VAV1, ACE, IL3, VKORC1, APOM, IL7, CYP2C9, FOLR1, GRB2, IL36G, DCTN5, HLA-DQA2,
NLRP3, RAF1, SMAD3, APOH, IRAK4, SCGB1A1, SPP1, PPARG, SAPCD1, TBX21, ZFP36, SELL, KLRD1, THY1, OAS3, IFNGR2, IL6, NOD2, CD70, RSBN1, MTNR1A, MMP9, CHUK, HTRA1, GAB2,
IL36B, CLEC6A, TAGAP, ZFAT, MIR499A, MTHFD1, PON1, TP53, LIF, MMEL1, CLEC1B, FCGR2A, PDZD2, HLA-E, RTKN2, RELA, LCK, NAA25, SLC11A1, ZEB1, MTRR, TPH2, CLEC4E, CFTR, LAT,
IL18, FAM135A, SERPING1, TLR1, VTCN1, IFNK, IKBKB, TYK2, CD274, TTPA, CHI3L1, TF, HSPA1L, PLAT, RFC1, AR, PRKCQ, NFATC3, CD27, CCR2, JAZF1, BCHE, CDKN2A, LILRB1, RARRES2,
FYN, HLA-DMA, TSBP1, SLC22A2, RDX, AMPD1, CYP21A2, PXK, CXCR2, APOB, LCE3B, HSP90AB1, CD244, ETS1, EXOC5, BTLA, GYPB, NKAPL, ZPR1, ADIPOQ, PTTG1, ANKRD55, C1QB, PLAU, TNFRSF10A,
BSN, FCAR, KIT, HLA-DQB2, MAPK14, FOXJ3, GSTM1, FLI1, PPP1R9A, LY6G6E, PIK3CG, IL36A, B2M, CD38, PTGER4, ATG5, LY6G6C, CNMD, IL4, CYP11B2, FCGR3A, IL17F, SYK, AIF1, TSC22D1,
MMP7, TNFRSF1A, FCRL3, CLEC16A, APOBEC3G, VEGFA, CYP19A1, MAFB, RAMP2, IFNGR1, KIR3DL2, RBPJ, KIR2DS1, CCL3L1, NFATC1, MTHFR, RSRP1, REL, BACH2, TLR9, LTB, ABCB1, KLF12, YBX1, UBA1,
SELE, IL27, TGFB1, TIMP1, ADORA2A, IL21, OR2H2, PSMB8, CDKN2B-AS1, MAPK13, CCL21, CCHCR1, NHLH2, KIR3DL3, ITGA1, FSTL1, ADAM17, ESR1, HMOX1, EPHX1, TIMP4, BLTP3A, IRF5, GSTP1, BAG6,
IGF1, HJV, MICB, FCGR2C, TRIM5, STAT3, NFKBIA, F5, C4A, NFKB1, ADA, ACAN, ITGAV, PTGES, FPGS, NAMPT, GAB1, MTREX, NPM1, OAS1, GIN1, ELP1, STAT1, POFUT2, RETN,
ZAP70, DNASE1, DUSP1, MAL, ARL15, EGFR, GGH, C4B, LCE3C, NKIRAS1, CARD8, HAVCR2, FCN1, M1AP, CYP17A1, CCND2, SLC22A5, FCGR2B, GYPC, KIR3DL1, TAB1, SLC7A7, PRF1, CNTN5, SOCS3,
PHRF1, TNPO3, KIR2DP1, UNG, CDH13, ADAD1, FCN2, PLPP3, IL23A, CLEC4A, B3GNT2, ICAM3, GNAQ, ICAM2, GP2, OPN1LW, KIR2DS2, TTC7A, ESR2, IL2RB, CIITA, CLEC12A, NDST3, SFTPD, EIF2AK2,
C1QA, LGALS3, CD86, ZC3HC1, BANK1, PSRC1, DDX39B, TYMS, EXOC4, HLA-DRA, ARHGEF3, IL12B, PADI4, IL33R, IL1B, CCL26, TNFRSF1B, P2RX7, SLC19A1, KIR2DL5A, CASP12, CD8A, TRB, CD4, SELENOS,
CYP1A2, PRDM1, DHODH, HLA-DQB1, MAP3K7, NQO2, CD84, ZNF311, MMP1, ITGA4, FCN3, CXCL8, ITGAL, TLR8, KLHDC1, IL12RB1, EIF2S3, IRAK3, CDKN2B, CR1L, ABCA7, TNFRSF11B, CYP2D6, TLR7, TNFAIP3,
IL10RA, SOST, KIR2DS5, HLA-A, CD2, C6orf15, HLA-DPA1, HAVCR1, MIR146A, F13A1, UCP2, FER, TLR2, CD36, CCND1, CFH, OAS2, PLCG1, COMMD1, XPO1, CYP1A1, ICOS, PIBF1, PRRC2A, PRL,
CD58, PLCL2, STAT2, CDK5RAP2, MMP2, OLIG3, APOC1, SOCS1, CDSN, CCNDBP1, SUMO4, MDM2, DPP4, FASLG, MYO3A, KIR2DL4, CCNT2, CCL11, DNMT3B, HLA-G, CD226, CRP, HLA-DMB, SOS1, EDN1,
KIR2DS3, ABO, FCGR3B, NELFE, MMP3, OR2H1, INHBC, IL6R, GPR137B, IKZF3, PPT2, MECP2, RPS6KA5, OS9, IRGM, RO60, NFKBIB, NRM, TLR6, EMCN, CRH, PDE2A, KLRC2, NPSR1, JAM2,
OGG1, MYD88, NDUFAB1, NAT1, DNASE2, GIMAP5, AFF1, MTR, TGFB1I1, SLC22A4, HLA-DPB1, NFAT5, GBP6, PDE3A, CD69, TRAF5, TLR5, BLTP1, CHST11, PGR, GSDMB, GNB3, MMP12, CXCR1, ENG,
DPYD, RBM17, SOD3, IL1A, PTPN13, CCL8, PPIA, PSORS1C1, IFNA2, CALCRL, ADRB2, CD40, RPS12P4, NREP, F2, MAP3K1, ARHGAP45, TNIP1, IL4R, NQO1, FGB, CD83, ALDH2, ATIC, CDK6,
UBE2L3, CCL5, PRRT1, IL7R, VAV3, TNF, OSMR, VCAM1, AGFG1, MASP2, ABCC2, AIRE, ITGB1, LTA, TRAF6, ZGPAT, COL11A2, CYP2C8, TNFRSF18, MPG, HLA-DRB4, HSP90AA1, PADI2, CD247, TDRD9,
BTNL2, SERPINE1, CCR6, SIAE, IL6ST, RNPEPL1, VDR, ANPEP, PTPN2, MBL2, MIA3, PTGS2, RAD51B, CD276, IFNB1, CD209, GYPA, NFKBIE, MACO1, CYP2E1, CCND2P1, SOD1, TSPAN8, XIAP, AFF3,
MSH5, CDK7, GDF15, ERBB3, MAPKAPK2, VPREB1, ACP1, CBLB, ADAMTS12, RUNX1, ZNF391, RIPK1, ITPR3, HPRT1, NOTCH4, SPTA1, ITPKB, IL10, MBP, ZNF300, MOK, PTPRT, EDNRA, ICAM1, GP6,
RPS6KA4, TCF7L2, NOD1, TNFSF15, CD109, TNIP2, TLR4, ARAP1, CAT, TANK, CD28, EVI5L, TIMELESS, ORMDL3, MKNK1, HLA-DRB1, CR1, KIR2DS4, HCK, IL12A, VAV2, IL1R1, POLR1G, LEP, IMPDH2,
FOXO3, PECAM1, EZR, IFNG, KIR3DS1, WFDC1, BAK1, NFKB2, CCL3, TRIM21, CCL13, MSRA, NR3C1, MOB3B, CD3G, ITGB4, GSTM4, NKIRAS2, HSPD1, PALB2, IL38, MMP13, TNFRSF13C, CCL7, IL9R,
TAB2, NOS2, COL9A2, RELB, IGLV@, KIR2DL3, TNFRSF6B, ITGA2, HLA-C, ABCG2, A2M, IL15, IL23R, TRHDE, PLD4, SMOC2, SPTB, TNFSF13B, CDKN1A, CYP4F2, CD14, CBLN2, ADRB3, IRAK1, PDCD1,
PPP1R12B, CD40LG, DKK1, KIF5A, LY6G5C, LINC01387, GPANK1, FAS, ZFAND6, GSTT1, PLB1, MACIR, LRP5, NR2F2, PARP1, IFNAR1, NFKBIL1, CDK9, SLC46A1, PTPN11, CYP2C19, STAT4, IL13, FBXO38, PIP4K2C,
CD99, IL36RN, MBD4, KLRK1, FAM167A, FOXJ1, TIMD4, HLA-DRB5, TNFSF4, GZMB, SLCO1B1, MAP3K14, EYA4, NCF1, CCNT1, TLR10, BLK, CTLA4, MEFV, MAP2K6, CSF2, SAA1, ENOSF1, IL21R, CYP20A1,
KIR2DL1, NLRP1, HLA-B, ADAMTS7, ZDHHC1, ITGAM, CX3CR1, TAP1, TIMP2, LILRA3, SLCO1C1, FKBP4, CYP39A1, CD80, KIR2DL2, MIR1468, LGALS2, TRAF1, CD101, HMGCS2, HLA-DOA, CCL1

Set: Arthritis, Rheumatoid
